Gene list: Limb Dysmetria
Species: Homo sapiens
Database: Harmonizome dataset DisGeNET Gene-Phenotype Associations
Description: A type of dysmetria involving the limbs. (Human Phenotype Ontology, HP_0002406)
Link: https://www.disgenet.org/browser/0/1/0/C1854489
Set type: phenotype
Association: gene-phenotype associations curated from genetic association studies
Measurement: genetic association by data aggregation from genome-wide association and other genetic association studies

Genes (16):
- CAPN1 (calpain 1)
- DAB1 (DAB adaptor protein 1)
- GBA2 (glucosylceramidase beta 2)
- GRM1 (glutamate metabotropic receptor 1)
- KCNC3 (potassium voltage-gated channel subfamily C member 3)
- PDGFB (platelet derived growth factor subunit B)
- PDGFRB (platelet derived growth factor receptor beta)
- POLG (DNA polymerase gamma, catalytic subunit)
- PPP2R2B (protein phosphatase 2 regulatory subunit Bbeta)
- RNASEH1 (ribonuclease H1)
- RRM2B (ribonucleotide reductase regulatory TP53 inducible subunit M2B)
- SLC20A2 (solute carrier family 20 member 2)
- SPG7 (SPG7 matrix AAA peptidase subunit, paraplegin)
- SYNE1 (spectrin repeat containing nuclear envelope protein 1)
- WASHC5 (WASH complex subunit 5)
- XPA (XPA, DNA damage recognition and repair factor)
